Organism: Homo sapiens
Source: Enrichr library Jensen TISSUES
Set type: genes or proteins expressed in a tissue or cell type
Resource: http://tissues.jensenlab.org/

Genes (23):
PSG3, MIR4497, HSA-MIR-452-5P, CSH2, SLC22A5, PAPPA2, SLC22A11, LEP, ERVFRD-1, AKR1B15, HLA-G, SLC38A1, ALPG, SLC38A2, GCM1, HTRA4, GH2, KCNIP3, LGALS13, ERVW-1, HSA-MIR-517A-3P, ABCG2, MFSD2A

Gene list: BeWo_cell
